Organism: Schizosaccharomyces pombe
Source: PomBase single-locus phenotype annotations

Genes whose perturbation gives this phenotype (3):
- set9 (histone lysine H4-K20 methyltransferase Set9): set9delta (deletion, western blot used in manual assertion) PMID:19250904
- pdp1 (PWWP domain protein Pdp1): pdp1-F94A (amino_acid_mutation, Endogenous, western blot used in manual assertion) PMID:19250904
- chp2 (heterochromatin (HP1) family chromodomain protein Chp2): chp2-W199A (amino_acid_mutation, Not assayed or wild type, Western blot assay) PMID:30110338

Phenotype: abolished methylated histone binding
A molecular function phenotype in which methylated histone binding by a gene product (usually a protein) in a mutant does not occur. The affected gene product may be encoded by the mutated gene, or by a different gene.
Identifier: FYPO:0004232
Synonyms: methylated histone binding abolished
Parent terms: is a abnormal methylated histone binding
